Organism: Homo sapiens
Source: Harmonizome dataset PFOCR Pathway Figure Associations 2023
Set type: pathway

Genes (12):
ALDOB, CHDH, LPIN2, CHKA, ALDOC, GPAT2, LIPC, GPD2, GAPDH, DGAT2, PAK1, LPL

Gene list: PMC3243745__F6
Metabolic pathways illustrating TCDD-elicited changes in the mouse (A) and rat (B) (Pathway Figure Optical Character Recognition, )
Study: PMC3243745
Link: https://pfocr.wikipathways.org/figures/PMC3243745__F6.html
